# aseptic meningitis

Organism: Homo sapiens
Source: Harmonizome dataset DISEASES Text-mining Gene-Disease Association Evidence Scores
Set type: disease
Association: gene-disease associations from automated text-mining of biomedical literature
Measurement: association by text-mining

Genes (89):
- CA10 (carbonic anhydrase 10 (inactive))
- CRP (C-reactive protein)
- ADA (adenosine deaminase)
- CA9 (carbonic anhydrase 9)
- CXCL8 (C-X-C motif chemokine ligand 8)
- TNF (tumor necrosis factor)
- CD4 (CD4 molecule)
- IL1B (interleukin 1 beta)
- ALB (albumin)
- TDP2 (tyrosyl-DNA phosphodiesterase 2)
- IL6 (interleukin 6)
- NLRP3 (NLR family pyrin domain containing 3)
- TRIO (trio Rho guanine nucleotide exchange factor)
- CD79A (CD79a molecule)
- SCPEP1 (serine carboxypeptidase 1)
- CXADR (CXADR cell adhesion molecule)
- ENO2 (enolase 2)
- C1QTNF12 (C1q and TNF related 12)
- YWHAH (tyrosine 3-monooxygenase/tryptophan 5-monooxygenase activation protein eta)
- YWHAG (tyrosine 3-monooxygenase/tryptophan 5-monooxygenase activation protein gamma)
- CA4 (carbonic anhydrase 4)
- CNR1 (cannabinoid receptor 1)
- MAG (myelin associated glycoprotein)
- CNST (consortin, connexin sorting protein)
- TNFRSF1B (TNF receptor superfamily member 1B)
- SEPTIN1 (septin 1)
- DPT (dermatopontin)
- FTH1 (ferritin heavy chain 1)
- FTL (ferritin light chain)
- DPEP1 (dipeptidase 1)
- KAT8 (lysine acetyltransferase 8)
- S100B (S100 calcium binding protein B)
- PPAN (peter pan homolog)
- CSPG5 (chondroitin sulfate proteoglycan 5)
- SATB2 (SATB homeobox 2)
- NT5C2 (5'-nucleotidase, cytosolic II)
- MBP (myelin basic protein)
- AGAP3 (ArfGAP with GTPase domain, ankyrin repeat and PH domain 3)
- IL2 (interleukin 2)
- HSPG2 (heparan sulfate proteoglycan 2)
- CA13 (carbonic anhydrase 13)
- PDIA3 (protein disulfide isomerase family A member 3)
- YWHAE (tyrosine 3-monooxygenase/tryptophan 5-monooxygenase activation protein epsilon)
- SCARB2 (scavenger receptor class B member 2)
- CCN4 (cellular communication network factor 4)
- IRF6 (interferon regulatory factor 6)
- ITK (IL2 inducible T cell kinase)
- SCAI (suppressor of cancer cell invasion)
- CTSH (cathepsin H)
- NRGN (neurogranin)
- CD8A (CD8 subunit alpha)
- FBLIM1 (filamin binding LIM protein 1)
- IL16 (interleukin 16)
- ANXA4 (annexin A4)
- CCL4L2 (C-C motif chemokine ligand 4 like 2)
- CA6 (carbonic anhydrase 6)
- CCL4L1 (C-C motif chemokine ligand 4 like 1)
- CD55 (CD55 molecule (Cromer blood group))
- DPYSL5 (dihydropyrimidinase like 5)
- TREM1 (triggering receptor expressed on myeloid cells 1)
- CD19 (CD19 molecule)
- IL1RN (interleukin 1 receptor antagonist)
- SOD2 (superoxide dismutase 2)
- SAA1 (serum amyloid A1)
- LTA (lymphotoxin alpha)
- CAV2 (caveolin 2)
- LDHC (lactate dehydrogenase C)
- TIMP4 (TIMP metallopeptidase inhibitor 4)
- HMGB1 (high mobility group box 1)
- IFNA1 (interferon alpha 1)
- WEE1 (WEE1 G2 checkpoint kinase)
- NTSR1 (neurotensin receptor 1)
- PITX1 (paired like homeodomain 1)
- TIMP1 (TIMP metallopeptidase inhibitor 1)
- C1R (complement C1r)
- TGFB1 (transforming growth factor beta 1)
- IFNGR1 (interferon gamma receptor 1)
- HSD11B2 (hydroxysteroid 11-beta dehydrogenase 2)
- SAA2 (serum amyloid A2)
- MOG (myelin oligodendrocyte glycoprotein)
- LYZ (lysozyme)
- RICTOR (RPTOR independent companion of MTOR complex 2)
- WNT1 (Wnt family member 1)
- CXCL11 (C-X-C motif chemokine ligand 11)
- EXTL3 (exostosin like glycosyltransferase 3)
- CCL3 (C-C motif chemokine ligand 3)
- TNFRSF18 (TNF receptor superfamily member 18)
- MMP9 (matrix metallopeptidase 9)
- CXCL5 (C-X-C motif chemokine ligand 5)
